Organism: Homo sapiens
Source: Enrichr library Rare Diseases AutoRIF Gene Lists
Set type: genes associated with a disease
Resource: https://amp.pharm.mssm.edu/geneshot/

Genes (86):
- ADA (adenosine deaminase)
- AFP (alpha fetoprotein)
- AGA (aspartylglucosaminidase)
- AIDA (axin interactor, dorsalization associated)
- ANG (angiogenin)
- APC (APC regulator of Wnt signaling pathway)
- ARSI (arylsulfatase family member I)
- BAD (BCL2 associated agonist of cell death)
- BOLL (boule RNA binding protein)
- BRAF (B-Raf proto-oncogene, serine/threonine kinase)
- CAPS (calcyphosine)
- CARD9 (caspase recruitment domain family member 9)
- CARS1 (cysteinyl-tRNA synthetase 1)
- CASP1 (caspase 1)
- CBS (cystathionine beta-synthase)
- CD4 (CD4 molecule)
- CDKN2A (cyclin dependent kinase inhibitor 2A)
- CFP (complement factor properdin)
- CHIA (chitinase acidic)
- COIL (coilin)
- CREM (cAMP responsive element modulator)
- CRH (corticotropin releasing hormone)
- CSK (C-terminal Src kinase)
- CTNNA3 (catenin alpha 3)
- CYP2D6 (cytochrome P450 family 2 subfamily D member 6 (gene/pseudogene))
- ELOA3BP (elongin A3 family member B, pseudogene)
- ELOA3P (elongin A3, pseudogene)
- ERCC2 (ERCC excision repair 2, TFIIH core complex helicase subunit)
- FER (FER tyrosine kinase)
- FES (FES proto-oncogene, tyrosine kinase)
- GAN (gigaxonin)
- GDA (guanine deaminase)
- GLA (galactosidase alpha)
- HLA-B (major histocompatibility complex, class I, B)
- HP (haptoglobin)
- IDE (insulin degrading enzyme)
- IL17A (interleukin 17A)
- IL17C (interleukin 17C)
- IL6 (interleukin 6)
- ITCH (itchy E3 ubiquitin protein ligase)
- KATNAL2 (katanin catalytic subunit A1 like 2)
- KY (kyphoscoliosis peptidase)
- LAT (linker for activation of T cells)
- MAL (mal, T cell differentiation protein (MAL blood group))
- MARS1 (methionyl-tRNA synthetase 1)
- MEN1 (menin 1)
- NCOA4 (nuclear receptor coactivator 4)
- NF2 (NF2, moesin-ezrin-radixin like (MERLIN) tumor suppressor)
- NLRP3 (NLR family pyrin domain containing 3)
- NRAS (NRAS proto-oncogene, GTPase)
- NSF (N-ethylmaleimide sensitive factor, vesicle fusing ATPase)
- NTS (neurotensin)
- OLAH (oleoyl-ACP hydrolase)
- PALM (paralemmin)
- PAX8 (paired box 8)
- PIAS2 (protein inhibitor of activated STAT 2)
- PIP (prolactin induced protein)
- PNP (purine nucleoside phosphorylase)
- POMC (proopiomelanocortin)
- PPARG (peroxisome proliferator activated receptor gamma)
- PRKN (parkin RBR E3 ubiquitin protein ligase)
- PTEN (phosphatase and tensin homolog)
- RAN (RAN, member RAS oncogene family)
- RET (ret proto-oncogene)
- SLITRK1 (SLIT and NTRK like family member 1)
- SMS (spermine synthase)
- SRI (sorcin)
- STRADA (STE20 related adaptor alpha)
- SYK (spleen associated tyrosine kinase)
- TECR (trans-2,3-enoyl-CoA reductase)
- TEF (TEF transcription factor, PAR bZIP family member)
- TERT (telomerase reverse transcriptase)
- TGFB1 (transforming growth factor beta 1)
- TGFBR2 (transforming growth factor beta receptor 2)
- TLE5 (TLE family member 5, transcriptional modulator)
- TLR2 (toll like receptor 2)
- TLR4 (toll like receptor 4)
- TNF (tumor necrosis factor)
- TNN (tenascin N)
- TSLP (thymic stromal lymphopoietin)
- TST (thiosulfate sulfurtransferase)
- UBC (ubiquitin C)
- VIP (vasoactive intestinal peptide)
- XRCC1 (X-ray repair cross complementing 1)
- XRCC3 (X-ray repair cross complementing 3)
- XRCC5 (X-ray repair cross complementing 5)

Gene list: Kerion celsi
